Organism: Mus musculus
Source: MSigDB 2026.2.Mm, GO biological process

Members (219):
Mia3, Pik3r1, Dapl1, Vegfa, Ifnb1, Wnk1, Il20rb, Gstp1, Tgfb1, Cxcl12, Sell, Arg2, Swap70, Prdx2, Rc3h1, Specc1l, Ass1, Abl2, Il10, Fgl1, Jak2, Dusp22, Gimap5, Rag2, Dlg1,
Fyn, Ufl1, Cebpb, Crtam, Pla2g2f, H2-Aa, Notch1, Ccl21b, Ptpn22, Epb41l5, Il4i1, Gli3, Usp5, Foxp3, Socs5, Mad2l2, Tnfaip8l2, Muc4, Skint2, Vtcn1, Ascl2, Il4ra, Pawr, Ywhag, Cdsn,
Jag1, Fbxo38, Ildr2, Tnfsf18, Slfn1, Cd9, Zc3h12d, Trpv4, Smad7, Hspb1, Il4, Cd80, Ptpn2, Arg1, Runx3, Loxl3, Casp3, Pdcd1, Akt1, Nrarp, Ythdf2, Lgals3, Xcl1, Rgcc, Il1rn,
Ceacam1, Itch, Zc3h8, Socs6, Gnrh1, Socs1, Myadm, Cd86, Tigit, Ptk2, Btn2a2, Il2ra, Prkaa1, Map2k1, Zbtb7b, Ccl28, Jak3, Cblb, Zfp608, Mbp, Ccl21a, Gtpbp4, Abca12, Ctsg, Tnfrsf21,
Havcr2, Clec4g, Cbfb, Spint2, Podxl, Btla, C1qtnf1, Ripor2, Muc21, Pla2g5, Cdh1, Lag3, Adam8, Ccl25, Pde5a, Tnr, Hlx, Dtx1, Vsig4, Erbb2, Bmp6, Sh2b3, Nexmif, Stat5a, Ndfip1,
Hfe, Twsg1, Ubash3b, Pdcd1lg2, Serpine2, Ido1, Scgb1a1, Pla2g2d, Bmp4, Cdkn2a, Lgals1, Bmp2, Peli1, Sftpd, Tnfaip3, Map2k5, Adtrp, Adamts18, Fgl2, Cd24a, Irf1, Tmx1, Prnp, Klhl22, Nf2,
Prkar1a, Dlg5, Ppara, Marchf7, Mdk, Akna, Tnfrsf14, Prkcd, Laptm5, Tbx21, Tmem131l, Wnt1, Apoa1, Spn, Slc4a2, Notch4, Cbl, Ptpn6, Lgals9, Vsir, Runx1, Prkg1, Mapk3, Gimap3, Bcl6,
B4galnt2, Lrrc32, Ppm1f, Pag1, Ihh, Csk, Nfkbid, Mapk7, Adora2a, Tnfsf4, Epcam, Adipoq, Ctla4, Zc3h12a, Lax1, Gpnmb, Ccm2l, Scrib, Cd276, Cd74, Spi1, Klf4, Cd69, Zfp35, Cd274,
Mettl3, Cd300a, Alox12, Pf4, Dusp3, Rc3h2, Glmn, Tarm1, Cd44, Zfp703, Hmgb1, Shh, Sdc4, Abl1, Mad1l1, Anxa1, Foxj1, Il2, Ptpn11

Gene list: GOBP_NEGATIVE_REGULATION_OF_CELL_CELL_ADHESION
negative regulation of cell-cell adhesion
Exact source: GO:0022408
